# RAD21 (RAD21 cohesin complex component)

Organism: Homo sapiens
Source: ChIP-Atlas target genes
Method: ChIP-seq peaks within 1 kb of the transcription start site, averaged over public experiments; at most 1,000 genes are listed

Genes ranked by mean peak score (1000):
DHX8, AHCY, COMTD1, ATG16L1, PPARD, LPIN3, TLCD1, COL1A1, EPHB3, CCDC83, EID2B, POU2F2, GPRC5B, SPATA20, SNRPE, FES, WDR38, GRM4, ATL1, MAP4K5, B9D1, PTK6, PAFAH2, DIP2B, FAAP20,
KCNH1, SNX18, CNNM2, TMCC2, AHCYL1, DUSP13B, ARRDC2, CCR7, SLC12A9, UPK2, ANKRD36B, NFKBIL1, ATP6V1G2, TCTN3, STK17A, TRAPPC3, CATSPERG, MRO, AP4E1, MRPL38, GINS4, NFAM1, ITGB5, DENR, GRIK4,
DACT3, RET, PPP1R3B, ZNF843, SIK2, CD8A, SLC2A4, FMNL3, ASB6, CNEP1R1, ALKBH2, TNFRSF21, SEMA3B, TAP2, CCDC124, MLF2, GSE1, XXYLT1, KAT5, ATP5MC2, CHD1L, PDZD9, ANKRD36, GNAI2, EHD2,
MGAT5B, RAB27A, TSLIG3C, RAD51D, MAML2, RRP9, PARP3, CPNE5, EPB41L4B, MAPKAPK3, PRND, STAG1, CIMIP5, PPM1J, HNRNPUL1, APOB, STAT6, NME1-NME2, NME1, CLTB, ACBD4, EPHA4, KCTD14, SRGAP1, PRIM2,
SCNN1G, RGPD5, CA11, RGPD8, STK10, POMK, CDC25B, SCRN2, CENPB, LY6G5C, AGO2, PXN, FAM220A, WDR18, SF3A2, PLEKHJ1, STAM2, NOG, CSMD3, POLR3E, NPR1, VPS36, YARS2, RNF224, DAB1,
EPHB1, COXFA4L3, OMA1, NOB1, CDC37, NRTN, PRICKLE4, FRS3, GTF2H2C_2, ADCK5, BASP1, GTF2H2C, LINGO1, PIGV, PLCB1, PDIA6, FEM1A, UBE2Q1, AKAP12, DOP1A, KCNIP2, VEGFA, SUDS3, GATAD1, EIF3C,
GH1, SLC30A5, ERLIN2, PDS5B, SH3RF3, PDGFRA, EFHD1, ZBTB20, SPG11, ASMTL, ANKRD6, VTA1, NMBR, OXTR, SLC9A7, FABP6, CCDC85A, PCDH1, RAMP1, TOR2A, PPP6R2, MTERF1, TIMM22, BCL2L1, NES,
BMP1, RBM4B, FGF18, PTPRE, CILK1, DLX2, ASCL5, SLC60A2, SPOCK1, RGPD6, TMC7, GRIN2A, TMTC2, RERG, SDCBP2, MRPL39, CDC73, TAFA2, NSG2, KIRREL1, HSD17B14, RPEL1, NTRK1, DTX4, OLFM1,
ARPC3, RHOF, SCAF11, ANKRD39, MND1, EPC1, CALB2, NFILZ, HOXB5, MAPK14, C20orf203, NEDD4L, SLC36A1, PTPRU, MC5R, ASNSD1, ASDURF, MTMR4, FITM2, RBIS, ALG10B, MAP3K5, TMEM82, LSM11, PRICKLE1,
CST9, CPED1, CDK5RAP3, INKA1, NDUFAF6, THBS1, CDH23, ALG10, LRRC71, TM7SF3, DTWD2, VPS18, TNNI2, GET1, AOC2, RAC3, MYO7A, ARHGEF17, PMP22, PDRG1, SMIM29, RWDD3, RHOC, HSD3B7, ZNF185,
CEACAM1, MED23, AQP7, CARMIL2, SGPL1, ARHGAP22, INSRR, RPL10A, FAM184A, ACSS2, NHEJ1, NPR2, NRG1, KMT2B, RAD52, CLUL1, RAPGEF1, PDE2A, TRAPPC5, DIAPH1, NDUFA6, SELENOM, EFNB1, TGM2, KATNBL1,
SNX10, TMEM95, ESR2, HOXC5, PLEKHG2, ZNF778, HAX1, PITPNM1, STUM, FDXACB1, CFAP68, CEMIP, SCAI, PRAC2, ARMC12, FLVCR2, C19orf12, TTC39A, BCAS4, CLDN1, EIF3F, USH1G, OTOP2, HAO2, ANKRD2,
PLK2, CEBPD, ADRA1B, CDC42EP2, RNF7, KIF26A, NR6A1, PSMC4, TXNRD1, TCAF2, EFNB2, PLXNB3, SULF2, IL17RD, ANKRD36C, SENP3, HIC1, OSBP2, ACHE, MARCHF7, CLU, ZNF786, ADRA1D, NKAIN2, STIM1,
LINC02907, STYK1, GTF2H2, DECR1, INSL6, CD300LG, MAFB, PDE5A, ODAD1, RPRM, CA2, ASF1B, ABR, TIPE2, ADRA2A, ZNF354A, CASKIN2, TSEN54, METTL5, NHLRC1, GMIP, SOCS3, RFX7, DRD1, RAI1,
DNAAF2, GAD1, GDF5, CEP135, BDNF, CDK9, IDE, FBXL19, IL18R1, KCNE1, SLC39A13, SLC14A2, SPTB, MOK, BCL6B, CCDC71L, POLQ, PRDM8, TSHR, IFT38, ZNF3, TCF7L2, ADRM1, C12orf57, ZNF219,
MATN2, SHROOM1, CDC20B, RCC1, TLCD3B, DAPK2, AIPL1, SHOC1, UBE2L6, SLC14A1, FBXO34, DUSP23, RNF43, BUB1B-PAK6, TBX6, LPCAT4, CCDC88C, SEPTIN5, SDK1, HNRNPH1, CCDC144A, ZNF20, OXCT1, MET, H2AZ2,
WRAP53, TPM1, SPOCD1, TP53, PFKFB3, GPR142, CARMIL1, TNK2, TSPAN18, WNT2B, ST8SIA1, STAG2, ABCA3, PLK3, SYS1, ELF3, CDH12, MAFA, DEF6, GRK5, NECTIN1, TP53I3, ATAD2B, PARM1, PSMD3,
FGF8, CHMP7, C3orf49, ZBBX, PIEZO1, FGF1, ARTN, GLTP, SYT17, TDRD7, AHCYL2, GDPD1, HEY1, XKR9, LACTB2, SVIL, RGS9, B4GALT4, DNMT3A, FLNB, PRKAB2, RIMKLB, RAB13, NRXN2, RNF215,
NFKB2, DST, COL27A1, TPD52L2, SCARA5, STK32B, AADAT, KCNIP3, NBN, FNTB, RASD1, ATN1, SPAG1, TCEA2, ZBTB45, METAP1, MRPL17, ZNF341, AP5S1, TMEM170A, ANKRD31, LRP5L, BECN1, PRSS48, ZNRF1,
SMCO4, WNT9A, HINT3, APBB2, KLHDC8B, TAF1C, DMTN, CFAP77, HOXC10, VPS37D, CPNE7, ZNHIT2, TIPARP, C1S, B3GAT2, OLFML3, GRAMD1C, FIGLA, POLR2J2, TNFAIP3, APOA5, KMO, IRGM, SLC16A3, TMEM158,
MICB, LRRC37A3, ELK4, ZSWIM7, PPIP5K1, LIMK2, RHOU, RND3, SARS2, MRPS12, SGK1, KCNA2, NCBP2L, C11orf86, NDST3, RUFY4, MUCL1, SOCS2, NCEH1, LOXHD1, ISCU, DDAH2, UQCC2, VSTM2B, DCLRE1B,
AP4B1, TMPRSS7, EPHB6, RUSC1, TTC31, CCDC142, ATMIN, NUTM1, NOP10, CDK6, POP7, IGFBP3, AP3M2, SPART, CPSF1, ABT1, MISO1, LGI4, ZNF865, PARL, JADE1, REPS1, CYREN, LOC100509620, RGMA,
COMMD6, EGR2, PSMC3IP, MYOF, NPC1, MEGF10, UCHL3, CFAP276, RBM17, TCF7L1, NRN1L, MYCN, CCDC42, SUFU, SORCS2, CCDC177, HBQ1, DNM2, TMEM92, MED11, RND2, UBA1, ELMO1, NUDT4B, GOLT1A,
UBE4B, SLC25A51, PHLPP1, DPEP2, INKA2, CDH24, ARRB2, TPTE2, DDX20, NECAB2, KLC2, POLR3B, MOB3B, ALCAM, LGR6, KRT8, LOC101928764, MED13, HDAC10, MTA3, ADRA2B, CEMIP2, CCDC175, SMIM5, PVRIG,
DLK2, C1R, C1QBP, ELN, FLRT3, HAS2, CC2D2A, IRF9, FMO4, SOCS1, SLC25A45, ZPBP, THBS3, GPN3, FAM216A, MTCL2, N4BP2, CD274, CEP70, COL1A2, ARK2N, TTL, JAG1, PMPCB, SACK1D,
TMEM106C, PINK1, MEGF8, CBLN2, LYSMD3, CATSPERZ, SF3A3, TREX1, PCNA, CIB2, ACTR1A, CDS2, TPD52L1, ARL4A, GDPD3, IFT46, LMTK2, RPGR, SRD5A3, NPDC1, SELL, STEAP1, APBA1, HNRNPLL, CYP19A1,
DPYSL3, COIL, NPPC, MAP2, C1QTNF6, NEK5, GLIPR1L1, PLEC, MYCL, CPVL, EEF2K, CBFA2T3, ERMN, PTDSS2, PIGC, PEX5, BAIAP2L1, VEZT, FGD6, GTF2IRD2B, MYO1D, PLXNA2, SLC25A1, RAB5IF, SERPINE2,
DLG3, NPY1R, MB, SP7, DDX18, ALAD, CASP8, ANKRD62, DSCAML1, LRIG2, ZNF491, TRABD2B, LIX1, ABCC5, FXYD3, TEDC1, TGFB3, ARL2, DSEL, NR4A1, FCHO2, ABLIM3, XTBD1, SCGB1C2, CHD9,
FXN, WDR41, GAREM1, TINF2, ZFAND4, IFI16, TMEM51, ZFTA, PPCDC, ZNF25, PLCD3, RPS26, IGSF10, LTBP1, NUDT3, DHRS4, NFE2L2, MAPK1IP1L, HERC5, LKAAEAR1, ADORA2A, PYROXD1, ATP8B3, EIF4E3, RTN4RL1,
EXOG, AP5B1, ADAMTSL2, CEBPB, ZZZ3, PCBD2, MAN2C1, EP400, GASK1B, STARD10, NUDT8, GIMD1, DEPTOR, PHLDA1, GPR108, HOXA5, PSMD9, HPD, CDKL4, ZSCAN31, CREM, NOL11, INTS7, DTL, JRK,
MYLIP, RILP, GPR160, FRA10AC1, UTP3, BEND6, XYLB, KCTD6, ITGA4, NBPF19, BAMBI, TTLL4, CPNE4, RNF150, SEMA3D, TRIP10, ANKRD18A, TRIB1, TSSC4, CRABP2, BCO2, ATP2C1, HAPLN3, ASTL, ATP6V0D1,
NFATC4, DYRK3, COPZ1, LMO1, USP2, PIGO, PPT2, TMEM65, MCIDAS, CRYM, SUOX, IL6, SIX5, TBC1D4, TAGAP, FAM50B, NBPF14, TMEM267, SDC1, GLIPR1L2, OPN5, NYAP1, TMPO, MTF1, REEP5,
SRP9, GNPTAB, PINX1, NEK1, MYO1B, TNFRSF10D, ANKRD53, C1orf115, GRPR, SLC9A4, ALPL, MCM10, MAP7, MUC1, CCDC3, ZNF746, LRRD1, MICA, RGMB, SLC29A3, SYNM, HSPA2, CAPN2, CSHL1, OPTN,
ZNF34, PPM1F, DIPK1A, MED13L, PPP2CB, ANTXR1, IGSF11, GNAI1, ANKRD10, PCDHAC1, P4HA1, USF2, GRM8, ASNS, EEF1AKMT4-ECE2, EEF1AKMT4, ALG3, KIFC1, PPIB, C1RL, MC3R, TFAP2C, ATP1B3, ROR1, PLEKHG5,
ECI1, DMKN, DHRS13, SLC39A8, HRH1, TIMM44, RDH5, POM121L2, CDK3, ELF5, LRP10, CAMK2D, NABP2, RASGRP1, TPH2, MYOM3, APP, KPTN, VARS1, ZFYVE9, PRRC2C, FOXS1, IPO13, DHRS7, CCDC110,
PRDM4, SYCE3, PCDHGB7, UNC45A, NUDT17, HS1BP3, HTR1E, EDAR, NCKIPSD, SCN3A, WNT5A, SEMA5B, KCNT1, CRELD1, MIEN1, BRPF3, RRS1, DAGLA, TFE3, AGRN, DGAT1, RPL26, ITGA9, HTR1D, SCN1A,
SLC2A8, TFAM, GLI1, DNAH7, KCND2, NPY4R2, DKK1, FGF19, RAB8A, ATP7A, SMAGP, LRP11, IQGAP2, BAZ2A, FBRS, DENND6B, HAUS7, VKORC1, LPGAT1, GTF2IRD2, CDK2AP1, GCLC, RBM45, PCP4, TOR1AIP2,
SLC35E4, INPP5K, SETBP1, PSMD6, COG2, TPBGL, FUCA1, CFAP54, MTFR1, SH3GL1, TTLL1, SAXO1, RRAGA, ELL2, R3HCC1, TONSL, SNAPC5, CHCT1, CAV1, RPL27, BPTF, NAPA, HECTD1, CEP85, CATIP,
PCED1B, AMIGO2, ASAP2, CAMTA1, CAPN1, TMBIM6, KRTAP5-5, TOMM6, MOV10L1, RARS1, CYRIB, PAGR1, MYO18A, FIS1, TIGD2, RADIL, RTN4R, ADORA2B, SCAP, KLHL32, HEXIM1, HOOK2, PPIF, PPHLN1, ALG1L1P,
ZC3H10, FANCI, KIF1B, POLR1F, SLC24A1, INTS14, DENND4B, PGCKA1, SLC26A5, SLC4A8, SIPA1L2, SSBP2, MORC4, GUCY1A2, NBPF10, LRRC8C, HES3, ANXA2R, SAMD3, CRH, TMEM200A, TAS1R1, NOL9, SH3KBP1, DUSP1
